Organism: Homo sapiens
Source: Harmonizome dataset GO Biological Process Annotations 2025
Set type: biological process
Association: gene-biological process associations from curated gene annotations
Measurement: association by literature curation

Genes (7):
- ALCAM (activated leukocyte cell adhesion molecule)
- NRP1 (neuropilin 1)
- NRP2 (neuropilin 2)
- SEMA3A (semaphorin 3A)
- SEMA3F (semaphorin 3F)
- SLIT2 (slit guidance ligand 2)
- SLIT3 (slit guidance ligand 3)

Set: axon extension involved in axon guidance
The long distance growth of a single cell process, that is involved in the migration of an axon growth cone, where the migration is directed to a specific target site by a combination of attractive and repulsive cues. (Gene Ontology, GO_0048846)
Link: http://amigo.geneontology.org/amigo/term/GO:0048846
